Organism: Homo sapiens
Source: Gene Ontology annotations
Aspect: biological process
Evidence codes: IDA direct assay; ISS sequence or structural similarity

Genes annotated directly (2):
- SLC12A2 (solute carrier family 12 member 2): involved in, ISS (occurs in astrocyte of the cerebral cortex; occurs in cerebral cortex; has input chloride; part of cellular response to potassium ion)
- SLC6A1 (solute carrier family 6 member 1): involved in, IDA (has target start location external side of plasma membrane; has target end location cytoplasmic side of plasma membrane; has input chloride) PMID:10973981

GO term: inorganic anion import across plasma membrane
The directed movement of inorganic anions from outside of a cell, across the plasma membrane and into the cytosol.
Identifier: GO:0098658
Synonyms: inorganic anion import into cell
Parent terms: is a inorganic anion transport; is a inorganic ion import across plasma membrane
